# BICR78

Organism: Homo sapiens
Source: Harmonizome dataset COSMIC Cell Line Gene Mutation Profiles
Set type: cell line
Association: gene-cell line associations by mutation of gene in cell line
Measurement: gene mutation by data aggregation

cell line derived from oral cavity (Klijn et al., Nat. Biotechnol., 2015)

Genes (292):
ABCF2, ADAM7, ADAMTSL1, ADAMTSL2, ADGB, ADORA3, AFG1L, AJUBA, AMPD1, AMY2B, ANKRD16, ANKRD36, ANKS1B, AP4B1, APCDD1L, ARHGAP28, ARHGEF26, ARID4B, ARMCX5, ATRNL1, BBS1, BLTP1, BRD10, C3, CACNA1E,
CALR, CAPN8, CASKIN2, CCDC175, CCIN, CCNL1, CD1E, CD6, CDK5RAP3, CDKN3, CELA1, CGN, CHD8, CHL1, CHP2, CLIP2, CNNM4, CNTNAP3B, COL19A1, COL1A2, COL27A1, COPS7B, CPD, CPS1, CPT1C,
CRIPAK, CRTC2, CTC1, CTNNA2, CTTN, CWC27, CYP26C1, DCC, DCHS2, DHRS4L2, DLEU2L, DLG2, DNAH3, DNAH7, DNAJC19, DOCK7, DPEP3, DRD3, DYNC1H1, EDC3, EEF2, ELAC2, ELP1, EMC1, EMILIN1,
ENPP3, EVC2, EXD3, F5, F8, FAM131A, FAM13C, FAT1, FBN2, FBXW7, FNDC9, FOXB2, FRG2C, GAPVD1, GFRA1, GLI3, GPBAR1, GPR108, GYPA, HAND2, HELZ2, HLA-DQB1, HLA-E, HLTF, HNRNPL,
HOXC11, HRC, HRNR, HTR1A, HUNK, IARS1, IDI1, IFFO2, IL16, INF2, INVS, IQGAP3, ITGA5, ITGAE, ITIH2, JAK3, KAT6B, KDM4B, KIAA1671, KIF15, KIF17, KMT2C, KRT72, KRTAP1-5, KRTAP10-6,
KTN1, LAMB2, LAMC1, LBX1, LCMT2, LENG8, LILRA4, LIN28B, LIPJ, LMBRD1, LONP2, LRRC4B, LUC7L, MACF1, MAF1, MAGEB1, MAN2C1, MAP3K2, MAP4K2, MC5R, MFSD12, MINAR1, MKNK1, MKRN3, MSS51,
MTMR7, MTRF1L, MUC16, MUC4, MUC5AC, MUC5B, MYO19, MYO5B, MYO9A, MYT1L, NFATC1, NHLRC2, NHSL3, NLRP4, NOC3L, NPAS2, NPAS4, NPVF, NR1I3, NR6A1, NRIP3, NUP155, OAS1, OGDHL, OR13C3,
OR14K1, OR52A5, OR5L1, OR5P2, PALM2AKAP2, PCDHB2, PCLO, PCNX3, PDE3B, PDGFB, PDZK1IP1, PEG3, PEX7, PHC1, PHF3, PKD1, PLCG2, PLPPR4, POLR2G, PPP1R15A, PRDM11, PRKAG1, PROKR2, PRPH2, PRR23C,
PTK2, PTPRF, PUM1, QRSL1, RAB3GAP1, RABEP2, RBMS1, RHPN1, RNF19A, RPS12P22, RPUSD2, RTL1, RUNX1T1, SCAMP4, SDSL, SEMA5A, SEMA6A, SEMG1, SENP1, SIGLEC14, SLC12A5, SLC26A6, SLC27A1, SLC28A1, SLC4A9,
SLC6A13, SLC6A16, SMARCAD1, SPAG17, SPDYE3, SPINK5, SPRR2F, SPTBN5, SPTLC3, SQLE, SRGAP1, SSX2IP, STXBP2, STXBP5L, STYXL2, SYNE2, TAF1B, TAF1L, TCF21, TCHH, TDRD12, TDRKH, TET2, TET3, THEM5,
TLN2, TMEM132C, TP53, TPD52L1, TRIM42, TRIM58, TSNARE1, TTBK2, TTC16, TULP1, TULP4, UBQLN4, UBXN6, UNC5D, USP31, VANGL2, VPS13B, VPS13D, VRK2, VWA8, WDFY4, WDR81, WDR90, XPO5, YBX1,
ZIM2, ZNF208, ZNF232, ZNF280A, ZNF320, ZNF341, ZNF407, ZNF48, ZNF507, ZNF57, ZNF646, ZNF66, ZNF705G, ZNF827, ZNF835, ZNF98, ZZEF1
